GO term: regulation of microvillus length
Species: Homo sapiens
Database: Gene Ontology annotations
Description: A process that modulates the length of a microvillus.
Identifier: GO:0032532
Parent terms: is a regulation of microvillus organization; is a regulation of cell projection size
Aspect: biological process
Evidence codes: IC inferred by curator; IEA electronic annotation; IMP mutant phenotype; ISS sequence or structural similarity

Genes annotated directly (7):
- CDHR2 (cadherin related family member 2): involved in, IMP PMID:24725409
- CDHR5 (cadherin related family member 5): involved in, IMP PMID:24725409
- EZR (ezrin): involved in, IEA
- PLS1 (plastin 1): involved in, IEA
- TWF2 (twinfilin actin binding protein 2): involved in, IC PMID:19955359
- USH1C (USH1 protein network component harmonin): involved in, ISS
- VIL1 (villin 1): involved in, IEA
